Transcription factor: Nkx2-2 (NK2 homeobox 2)
Species: Mus musculus
Database: TFLink, small- and large-scale evidence

Targets (4147):
Smim13 Rack1 Bend4 Arfip2 Os9 Zfp617 Cops5 Nsd3 Pde4d Cep57 Prpf4 Bad Srrt Tnpo3 Wdr47 Bard1 Exd1 Dnal1 Cox20 Lrrc49 Ckap2l Rspo2 Rara Dnajc7 Sh3kbp1
Kars1 Sfxn2 H2ac10 Chrna6 Cacng2 Fam3c Wdr76 Syap1 Sacm1l Arhgap33 Slc39a3 Gsk3b Ush2a Pik3r3 Marf1 Sclt1 Nsa2 Ints3 Pusl1 Zbtb18 Usp43 Dync1h1 Kyat1 Ube2i Ccny
Cpxm1 Usp18 Gm21738 Arpc1a Timm13 Onecut1 Gspt1 Ttc39c Klhdc8b Mkx Ddx47 Mocs1 Cep295nl Prkci Rnf122 Xxylt1 Ccdc85c Gpr19 Dctn5 Spink10 Timcc Ppp1r11 Ypel1 Ints12 Setd1a
Pdhb Gm10715 Thoc6 Gtf3c6 Pou2f1 Rbpms Kti12 Lrrc17 Msl2 Ncapg2 Cdk4 Utp15 Peli1 Btg1 Dcbld2 Apobec3 Pgap1 Zbtb5 Ccdc71l Caap1 Phf8 Chpf Mypop Ubap1 Taco1
Disp1 Stam Gadd45g Dcakd Strn4 Engase 1810010H24Rik Cited2 Smg1 Urod Zfp1006 Mrps11 Taf13 Spry4 Aldh2 Arrb2 Pbld1 Eaf1 B3galt1 Ift38 Bcr Usp31 Ybx2 Trp53i13 Etv1
Ccdc174 Narf Ino80 Aph1a Akap11 Ift70a1 Rab2b Chmp4b Haus8 Cfap45 Rad1 Taf3 Polr2e Mapk10 Cap1 Cage1 4930579F01Rik 4930404H24Rik Dhx36 Zmym6 Gmpr2 Arfrp1 Kat5 Rad9b Aldh16a1
C1galt1 Tmem97 Trim36 Gal3st1 Tsacc Grk6 Nfkbid Zfp513 Nop56 Zfp786 Pum2 Katna1 Kcnip1 Mindy4 Kdm4b Orc4 Gucd1 Insr Ap3m2 Naip2 Dennd11 Rint1 Snrpb2 Dennd6b Mtcl3
Polr1d Mycbp2 Sgsm2 Map3k11 Dnpep Id2 Ppp1r9a Kcnb1 Pex19 Cspp1 Mcm6 Cdnf Abhd11 Fbxl15 Bdh2 Specc1 Uimc1 Phactr1 Wapl Pex12 Ppp2r3d Dcdc2a Gm2a Polr2m Znhit1
Nipal3 Kifc5b Stx18 Abhd13 Ciao2b Ticrr Ptprn Zfp704 Gmfg Rpl10 Lrfn2 Pes1 Gk5 Tbl1xr1 Capza1 Psmg3 Cttnbp2 Mios Igsf10 Axdnd1 Plcb3 Agpat1 Trim45 Alg6 Dctn3
Chadl Tcof1 Txn2 Znrd2 Chchd1 Zfp719 Efna4 Gprc6a Chfr Hmmr Rfx1 Mapk3 Ago1 Eya3 Nt5c3 Foxp4 Hemk1 Rnf141 Prmt3 Dis3 Lnx2 Ano8 Exo1 Ndufa7 Letmd1
Ccar2 Eif2s2 Shroom3 Stk3 Ssbp2 Kifc1 Tle2 Srl Pank3 Trp53rkb Zfp74 Nhlrc3 Trip13 Kansl3 Plaa Uba1 Fam149b Zfp637 Hsp90ab1 Drc4 Taf6 Mpp1 Pnp Xkr4 Nceh1
Fhad1 Chmp3 Dpf1 Zmat4 Lrrc51 Rbm48 Stx7 Wipi1 Slc35b4 Ribc1 Tcim Klf4 Trps1 Sec23a Amotl2 Cfap77 Agpat3 Aph1b Ssc5d Pde4c Phlpp1 N4bp2l2 Spart Nup133 Lrr1
Slc35a2 Sbno1 Rab8a Cep128 Txndc15 Snx6 Rad18 Pum1 Ahcyl1 Crbn Zbtb3 Ankrd13a Them6 Dact2 Hectd3 Cnot6 Zc3h12c Tfpi Rps26 Vgf Actl6a Hmgcs1 Trim35 Phb1 Fam168a
Afg1l Zfp839 Ctps1 Nudcd2 Gtf2h3 Kiaa0895 Ncor2 Ippk Arhgef1 Pcnx3 Dohh Gria2 Prkacb Eif1ad Sdhb Pbx4 Cep170 Gnl3 Ilf2 Lamb2 Kif21a Tspyl2 Prkcsh Srebf2 Orc5
Ppp1r35 Tecpr2 Usp38 Gbe1 Telo2 Nomo1 Smg7 H3c1 Phf12 Sec14l1 Cfap20 Tomt Zbtb8os Wdfy2 Gfus Zfp93 Zfp639 Bclaf3 Agap3 Rragc Man2b2 Dnajb9 Neurod1 Wdr11 Wdfy1
C1galt1c1 Cdca7 Minar2 Inava Tmem248 Raly Clpb Aicda Psmc6 Shisa7 Nkain2 Pfkfb4 Dhps Polr1h Pten Cops7b Vcf1 Wdr59 Brms1 Tk1 Dynll1 Pdx1 Rtn1 Pafah2 Tctn3
Nthl1 Fry Mis18bp1 Elk1 Mtmr9 Akt1s1 Bcorl1 Spcs2 Nck2 Grwd1 Ndufb3 Fgf12 Brd9 Rnf214 Zbtb38 Lmln Cep63 Zfp62 Dna2 Gm16253 Ccng2 Satb1 Far1 Zfp319 Alg2
Agtpbp1 Il1r1 Txndc12 Erich1 Tcf12 Rfx7 Mcm3 Tmem107 Rab29 Gse1 Itgb8 Map4 Thada Chd8 Eci1 Msantd2 Gli2 Tmem115 Sv2c Ocel1 Ccdc184 Mctp1 Ca7 Med6 Fastkd5
Sucla2 Nosip Smndc1 Hoxc5 5530401A14Rik Sema4d Nsun6 Zfp574 Slc35b2 Arhgap12 Osbpl9 Mrpl2 Nup54 Tmed2 Zfp398 Fgfrl1 Ap1ar Slc25a44 Tcf3 Id1 Btrc Aco2 Ube2e2 Fam53c Trpm2
St7l Sema6a Zcchc7 Gem Isg20l2 Mib1 Trappc14 Fbxo6 Spa17 Megf10 Dffa Pfkl Nrxn3 Cenpw Fzd10 Cnot10 Tbx20 Hdac11 Apmap Hnrnpu Lonrf1 Gsta4 Cers1 Wdr18 Tomm34
Senp1 Mpnd Phf13 Gm10800 Nedd1 Tmem60 Ankmy2 Aftph Magi3 Ercc6l2 Ska2 Cyb5rl Insrr Ubxn6 Traf6 Nck1 Trim24 Bud23 Rev3l Dnajc19 Etf1 Lrrc9 Rsrc1 Ganab Clcn3
Api5 Cand2 Herc1 Slirp Ark2n Map2k1 Ctnnbl1 Chst3 Bcl7c Insm1 Rfx2 Satb2 Gpkow Gamt Rraga Arl2 Abhd2 Arhgef2 Efnb2 Rps6ka2 Lsm5 Orc1 Psmc3 Calm2 Kpna3
Arrdc3 Mamstr Retsat Gtf2f2 Dedd Tamalin Slc35f6 Nelfb Zfp1008 Akr1c12 En1 Abcb6 Champ1 Cep89 Yipf4 Iqcg Mdga2 Prelid2 Rpl15 Prepl Lsg1 Atp8b2 Rrp15 Srp9 Mdk
Tmc7 Kcnk13 Brap Ing1 Ppme1 Dusp23 Tmco1 Mark3 Dmxl1 Tbc1d19 Nfxl1 Uba6 Ptf1a Zfp106 Ywhaz Slc25a1 Cks1b Aldh1l2 Ferry3 Sema3a Fbxw7 Ulk4 Bcl2l1 Smc3 Polr3k
Ralgapa2 Reps2 Fancb Brat1 Pja2 H1f10 Pcmtd2 Plag1 Zcchc2 Baz2b Dcxr Exosc1 Dus1l Trmt2b Ece2 Xpnpep3 Bbx Ferd3l Kif9 Ttyh2 Zfp69 Myl6b Ppm1h Mmp16 Rhot1
Chka Gabarap Noa1 Ubqln2 Dnaaf5 Kctd21 Prpf40a Morn5 A830031A19Rik Rpl9 Armc8 Slc15a4 Adnp2 Gys1 Pstk Elmod2 Cenph Ramac Pold1 Kdm7a Rdm1 Ppp1r9b Acat1 Gm26596 Fam133b
Hsd17b14 Vit Cabin1 Lsamp Kdm8 Akap6 Ehbp1 Ubap2 Marchf4 Chek2 Pcdh10 Fbxl19 Gpr3 Nid2 Arc Sdhd Dnajc30 Odf2l Eif4a3 Nr1h4 Sin3b Nr4a3 Mapre2 Ormdl2 Scp2
Slc39a9 Nkx6-1 Pop7 Mindy1 Itga8 Rufy3 Th Ndufs6 Apba1 Lbh Stat3 Ntaq1 Dnajc11 Cxxc5 Fem1a Cenpp Mtln Gfra1 Grhl2 Zfp57 Hook1 Virma Mccc2 Chd7 Ncbp3
Zfp84 Capsl Mettl25 Rmnd5a Cntnap2 Tmem14a Cfap298 Kbtbd11 Tbc1d14 Mbd6 Aff1 Gpr107 4930550C14Rik Tubgcp5 Zfp39 Lrrfip1 Spred2 Vim Epha7 Ddx20 Plekhh3 Pdha1 Prdm13 Gm10699 Sec13
Zfp607b Tulp3 Micos13 Slc12a9 C2cd3 Afg2a Ighmbp2 Zfp668 Pcyt1a Amn1 Mvk Stxbp6 Gmeb1 Kat6b Zfp609 Cln8 Vars2 Ywhaq Ier5 Fhl1 Stub1 Edrf1 Mrps33 Ccdc150 Srsf5
Mrnip Atg16l2 Polr2a Phyhip Trappc5 Arl6ip4 Prkg1 Prcc H2aj Zscan22 Srp14 Tti2 Cpn1 Tnpo2 Ssbp1 Zdbf2 Hdac4 Ttc21b Klf5 Pex16 Exosc2 Pabpc4 Epc1 Unc50 Prrc2c
Wdtc1 Tmem106a Snx11 Bivm Rnf145 Mtmr12 Casc3 Hmg20a Elmo2 Hoatz Jpt1 Kremen1 Cilk1 Chn1 Adipor2 Ppp1r14a Rad52 Drc11 P4hb Ergic1 Ptprg Zcchc8 Dnajb5 Rap2a Tenm4
Sack1h Nfe2l2 Cimip2a Sypl1 Uqcr10 Npc2 Mterf2 Arf2 Tsc1 Anapc16 Ptbp1 Tbl1x Dipk1a Dbt Caprin2 Bicd1 Cacna1g Plxna3 Dcp2 Mpped2 Fam13a Cenpf Micos10 Cdc14a Lamp2
Frg2f1 Atp5mg Clptm1l Gpatch3 Psph Pla2g2c Zfp346 Zfp458 Taf1c Ccdc32 Skp1 Vcpip1 Eps15l1 Cdc42se1 Pip5k1c Coil Camk1g Hycc2 Atg3 Uqcrb Hs3st3b1 Tom1l2 Tapbpl Cdk12 Phf21a
Cux1 Cdc45 Gin1 Pcsk1n Lonp1 Nav2 Rrp12 Txnl4b Tcerg1l Dnhd1 Ube2z Gcnt2 Tpsg1 Lig4 Ddost Ppm1k Ddhd1 Crygf Mrpl39 Cope Nsfl1c Hoxb3 Gpr137 Stambp Tor1aip2
Hspa13 Paxbp1 Atp6v1a Utp3 Diaph1 Prmt5 Slc43a2 Tgif1 Ric8b Erich6 Snx13 Chchd7 Invs Srsf7 Pole3 Wdr7 Nmt1 Dynlrb1 Klf13 Phlda1 Shb Mus81 Bend5 Fbxo24 Prpf38a
Asb15 Myo9b Lmna Chp1 Capn15 Sacs Dner Evx1 Rab11fip3 Commd5 Zfp956 Bax Serinc1 Htra2 Med26 Irf1 Cpz Plscr1 Fra10ac1 Ier5l Trip4 Rnf150 Espn Rps15 Rps21
Zfp583 Sumo2 Prps1 Nt5c2 Apbb1 Slc4a2 Wdfy3 Wwp1 Hs2st1 Pmel Cfap126 Tlcd2 Camkmt Cnn3 Btg2 Spink1 Uspl1 Rpl3 Mageh1 Gm10722 Uqcrfs1 Rbm18 Maip1 Pcsk1 Eif3e
C1ql4 Leo1 Eif4g1 Ggnbp1 Aven Galnt4 Dct Ift25 Prkar2b Tcp11l2 Zswim4 Zfp384 Rrbp1 Marchf6 Zfp142 Usp28 Ift122 Gga2 Tpt1 Gnas Rbsn Cul1 Cux2 Nr6a1 Ttc16
Ttc33 Rbck1 Brpf1 Chchd2 Zbtb7b Uap1l1 Nr1d1 Ascc1 Slc30a6 Rsph3b Zswim3 Plch1 Scrn1 Grpel2 Nudt18 Fbxo43 Dbr1 Ppp1cb Txndc9 Slco5a1 Psmb7 Ccdc30 Vti1b Shmt2 Atr
Azi2 Tagln3 Arhgap1 Ark2c Uqcrc2 Rcan2 Cckar Bckdha Brdt Nucb1 Pik3r2 Bms1 Smarce1 Xtbd1 Asb4 Pigt Fgf21 Mars1 Dapk3 Zfp808 Uqcc3 Itgb5 Eif4a1 Slc72a1 Mcmbp
Gabrr1 Mthfr Pabpn1 Galnt1 Kbtbd4 Mn1 Slc4a10 Cerk Coa5 Ushbp1 Cuta Nktr Ifih1 Zfp687 Psmb5 Bicd2 Mbip Stx4a Sfpq Mdn1 Rps19 Mrm1 Bckdk Ca14 Agap2
Smg5 Bace2 Dnajb6 Mgme1 Erap1 Cabp1 Zfp512 Ilk Caskin2 Mrps31 Egfem1 Gm28051 Scyl3 Meak7 Mfhas1 Casp2 Cmas Dbf4 Ikzf5 Itgb1 Adnp Rpia Slc35f1 Anapc7 Ppp1cc
Mfn2 Rbm27 Efr3a Cdk20 Klhdc10 Cfap251 Pafah1b3 B4galnt3 Odad1 Pimreg Zfp619 Rps27l Traip Rtcb Cdc26 Prkab1 Snrnp40 Zfp827 Tsr1 Fbxl18 Rmnd1 Cwc27 Naa20 Fbxo7 Cib1
Nudt9 Cops9 Fzd7 Fosl2 Nectin2 Dpp9 Cmc2 Gaa Txlng Ipo4 Nphs1 Vrk1 Rnf169 Coro2a Smim30 Arhgap17 Zfhx4 Zbtb21 Tm4sf4 Tmem168 Tmem95 Runx1t1 Gm21981 Bcl2l14 Etfrf1
Negr1 Slc35e1 Surf6 Lef1 Yipf5 Lingo1 Nol11 Prmt8 Lmcd1 Trp53rka Ercc1 Tbc1d10b Exosc3 Ercc3 Snx16 Rpl27 Cul2 Hspa4 Fam98b Foxred1 Fdxacb1 Btbd2 Rmi1 Nup205 Rpgrip1l
Stam2 Oxsr1 Rpl13a Nkiras2 Atg16l1 Rhoq Fut8 Ttc29 Stk24 Actn2 Igsf11 Snhg16 Dcp1a Smc4 Lztr1 Tesk1 Tm4sf1 Spindoc Scg3 4930507D05Rik Rapgef2 Tmem108 Stox1 Stpg1 Foxa3
Mapk1 Fam181a Sir2l1 Atp5if1 Slc9a1 A730061H03Rik Galk2 Alkbh3 Wbp2 Mapk14 Ip6k1 Bnip3l Fam90a1b Tlx3 Pik3cb Sestd1 Gm49486 Fzd1 Snx19 Adcyap1 Nat8f1 Carmil1 Dlgap2 Mybl2 Foxp1
Atg4d Ccdc163 Ppp1r8 Pex1 Xrra1 Polr2j Clptm1 Yars1 Cln3 Add3 Cox18 Tango6 Naaa Arpc3 Eny2 Spata45 Cxcl15 Ccdc107 Katnb1 Trpm7 Uchl3 Kdm1a Btf3l4 Pbrm1 6430548M08Rik
AU040320 Armc1 Llgl2 Cnep1r1 Nacad Pdxk Sharpin Prr11 Vps18 Cebpzos Smpdl3b Tmco6 Papola Drc3 Tmem198 Adamtsl2 Acot8 Rps17 Mmadhc Tbp Dennd2a Pnpla8 Ppp6r3 Mplkip Flad1
Pheta2 Acbd5 Plekhb1 Fam72a Usp37 Acbd4 Eif5 Ddb1 Hykk Sft2d1 Tinf2 Or5an11 Adck5 Fyn Elmod3 Emid1 Asnsd1 Grk3 Plk4 Ptpn21 Zbtb40 Ncdn Skic2 Axin2 Pik3ca
Med14 Med12 Rab13 Szrd1 Slc2a5 Entpd1 Sgo2 Rnh1 Trp53 Hikeshi Cic Loxl3 Ctu1 Slc41a1 Nlgn2 Clec16a Capn10 Arhgap26 Eno1 Iapp Vta1 Elf1 Fgf1 Fkbp7 Zfp120
Rrp1 Tshr Dop1b Nup58 Bzw2 Tgds Ccdc112 Ptpn23 Lig3 Nt5m Upf2 Pias4 Ctbs Rnf115 Iqank1 Kctd14 Syt7 Zfp91 Ndufa9 Cdc40 Baz1b Mrps10 Ccdc181 Akr1c13 Armcx3
Lrig1 Ncam1 Cdc16 Rpl11 Ppp2r5e Gm26938 Sp9 Ddc Selenof Epo Piga Gtf2h1 Tbl3 Jarid2 Gadd45a Eif3f Tmem131 Stim1 Rapgef6 Six1 Hpcal4 Hyal2 Ddhd2 Plekhf2 2200002J24Rik
Scfd1 Rundc3a Relch Zmym4 Ppdpf Fhip2a Ppp1r42 Rpl12 Glb1l2 Wtap Vac14 Drc2 Pcbp1 A130057D12Rik Naga Tmed3 Atp6v0a1 Fzd2 Tbpl1 Nsl1 Trim59 Cbll1 Fam76b Xpo1 Zswim9
Mims2 Capzb Pik3c2a Msi1 Eif6 Lactb Oxnad1 Ppp6c Tedc1 Rnf220 Scnn1a Dnah7b Pin1 Slc24a1 Ppcs Stard6 Cdt1 Timm22 Nudt2 Ddx49 Kcnj6 Akap8 Stac2 Pde9a Rabgap1l
Jpt2 Gm26920 Spin1 Morc2a Khsrp Fez1 Stxbp5 Ciart Lhx4 Tro Dnajc28 St3gal2 Chmp1b2 Zfp960 Bbs4 Llph Arfgap2 Cyrib Pih1d1 Tlx2 Cox7a2 Lgr4 Mrpl46 Traf2 Aifm2
Fndc3a Ap2m1 Uqcc6 Zfp536 Helq Prune2 Commd8 Pomt1 Haus6 Ankrd16 Afmid Zscan26 Klhl7 Zfp160 Akap13 Gm4791 Casp8ap2 Snrpd3 Gpcpd1 Zfp740 Ptpn14 Sra1 Rassf1 Vps25 Rere
Recql4 Cenpc1 Ddit3 Wdsub1 Usf1 Uqcc5 Aldoa Crppa Slc7a11 Dgat1 Uqcc2 Nedd9 Prr5l Usp11 Ttc39d Dolk Ypel2 Taf10 Vps13d Ltbp1 Gpd2 Cdin1 Crlf2 Cep41 Sipa1l3
Il5ra Plxdc2 Hscb Plk2 Eif2ak3 Mknk2 Agk Lmbr1 Rbbp7 Six5 Faf2 Ciao3 Wars2 Bbc3 Chd3 Zfhx2 Psmd4 Malsu1 Bacc1 Rpa3 Eef1a1 Zc3h10 Ano6 Asf1b Hdac8
Armcx4 Gpbp1l1 Pxmp4 Slc9a5 Dlgap5 Pold3 Cyth1 Zmym3 Sdcbp Nip7 Coa4 Gpn2 Tmem70 Drg2 Wbp1 Kansl1 Hdhd5 Zbtb37 Snx17 Metap1d Cnpy2 Plagl2 Rps29 Hivep1 Lins1
Herc4 Anapc5 Pet117 Sh2b1 Rnf185 Ap2b1 Qki Lipt1 Hspa4l Rab1a Lrrtm3 Rpp30 Zfp975 Pam16 Hyls1 Cnga3 Zscan12 Ifit2 Lmtk2 Rfc2 Ppp2r5b Ap1s1 Fn3krp Mfap3 Mcfd2
Apba3 Fbf1 Rbis Prdm4 Dync2h1 Wdr13 Bin1 Apcdd1 Plppr2 Cinp Washc2 Cenpb Mettl4 Nkiras1 Akr1e1 Wac Lrrc42 Prss36 Tarbp2 Lig1 Myt1 Cxcl10 Zfp420 Slc16a13 Pax9
Pdlim5 Med18 Cmip Foxp2 Thoc1 Gpx3 Tardbp Rnf126 Rpl36 Per2 Osbpl6 Bbs10 Wsb2 Zmpste24 Fbxo47 Ints9 Isoc2b Ttc28 Olig2 Ndufb4 Zscan20 Hmgxb4 Ccnt2 Ndufaf8 Pou3f3
Cdk5 Tbcd Fhip1b Cdh6 Cpa6 Plk3 Kbtbd8 Gng7 Zfp105 Naa50 Smdt1 Lpp Spryd4 Cish Kif3b Dpp4 Aadacl4fm4 Zfp526 Adamtsl1 Atp9a Zfp11 Dffb Rfx6 Ss18l1 Fubp1
Col22a1 Gm13889 Mapda Sik3 Tsen54 Ddx1 Mbd5 Tbck Slc25a53 Cdh7 Nsmce4a Iqck 9130230L23Rik Stradb Rbm5 Mrpl11 Psma5 Ubp1 Svip Cpped1 G3bp1 Tmx4 Pfn1 Cluh Exosc5
Crebl2 Slc25a19 Alyref2 Psmd14 Plcb1 Ift56 Prkce Eomes Trmt10b Siae Trmu Rptor Gphn Polr2g Tdrkh Zfp658 Sall4 Slc35c1 Foxo3 Akirin2 Edem3 Ttc1 Ctnnd1 Cipc Spag9
Jhy Atp6v1d Igbp1 Fkbpl Mettl18 Ccar1 Fggy Slc35a5 Casq2 St6galnac4 Stk11 Nol6 Slc71a2 Smarcd2 Nfic Nudcd1 Fiz1 Parm1 Ybx1 Pprc1 Dpy19l1 Dnmt1 Cpeb3 Leng8 Ptpa
Ecd Nr2f6 Kif22 Tial1 Hat1 Zbtb7a Efl1 Gskip Rbbp4 Cotl1 Dexi Coasy Gng12 Sdf2l1 Acaca Tatdn3 Slc19a1 Wdr70 Mrpl43 Ndufs3 Mfng Pigu Washc1 Sar1a Cfap57
Htr1a Ccdc51 Pycr2 Kctd3 Rab3a Snx27 Gstz1 Nelfe Mfap1b Dlk1 Rlim Coq5 Utp11 Cep55 Zfp68 Pgap2 Trhde Acad8 Asb7 Dcun1d3 Trib2 Ang Bmyc Actb Zfp334
BC051142 Rnd2 Proser1 D630045J12Rik Mrpl37 Ndufa8 Baiap3 Foxd1 Fbxo9 Taf15 Gm11168 Akt2 Acp2 Slc38a9 Ezh2 Pals1 Gar1 Insig2 Mief1 Eif2b2 Hint2 Zfp180 Rps6kb2 Efhc1 Sec16a
Tiparp Dnali1 Tmod3 Xntrpc Ptch2 Odad2 Gulp1 Hspe1 Haus5 Mmab Bzw1 Tes Top3b Cnst Ufm1 Pus10 Ccdc28b Gstcd Drc10 Nptn Ccndbp1 Ufd1 Mycbp Spred1 Cldnd1
Sc5d Wdr12 Ep400 Sort1 Lrrc59 Syvn1 Acox3 Ap1g1 Naa40 Timm23 Plekhf1 Bhlhb9 Mrps18c Dctn1 Lrch4 Mrpl1 Saxo2 Etfa Wbp1l Kcnj11 Scamp3 Zfp90 Leprot Pym1 Tex14
Gga3 Ranbp17 Lztfl1 Mgrn1 Mc3r Tcerg1 Stk32c H6pd Dnaaf4 Gatad2a Pclaf Mtfr1l Gm5464 Uvssa Acyp1 Calr3 Cntf Whr1 Pak4 Ints4 Elof1 Auts2 Cibar2 Tatdn1 Rps27a
Esf1 Rab24 Vwde Vdac3 Vps72 Ccdc191 Ube2n Caps2 Rmdn3 Gm3604 Ctdp1 Osbpl10 Sbf1 Rab10 Acadsb Dixdc1 Rps18 BC034090 Arid4b Sh3bgrl Rsbn1 Stoml1 Psd Uvrag Chmp2a
Abt1 Mrps7 Dlc1 Lsm6 Osbpl3 Tle1 Qrsl1 Hsp90b1 G3bp2 Ndufs2 Meis1 Smarcc2 Zfp408 Mms22l Gnat3 Usp2 Mgat5 Zfp446 Adss2 Calcoco1 Ikbkb Pnma1 Cdr2 Prc1 Slc9a9
Rpl22 Arl6ip5 Blcap Rnaseh2a Sgpp1 Stxbp1 Prr14l Pcid2 Eml4 Psmd12 Tspan6 Rab5c Adam17 Tceal9 Jun Zfp516 Arl6ip6 Msh5 Nell2 Fh1 Rcor2 Vps8 Gm49342 Gan Slc25a25
Abl2 Fbxo2 Mrps16 Nbdy Bub1b Crebzf Ankle2 Ghr Pcmtd1 Gm11627 Dph5 Dclre1a Zfp760 Timm21 B4galt1 Gfm2 Nup50 Tbc1d32 Arl15 Ttf1 Wnk1 Eif3g Stx8 Spdye4b Flrt2
Map7d1 Txnip Pbld2 4930503L19Rik Glra1 Zswim6 Mbnl2 Zfp524 Cdh24 Ncoa1 Atp6v1g2 Galnt6 Epha2 Ap4e1 Srprb Uggt1 M6pr Tmem94 Hpcal1 Ttll1 Rnf139 Rnf41 Arg1 Lrif1 Csnk1g1
Mpv17 Sema4a Oga Pde12 Cep95 Mink1 Zhx2 Sbno2 Mettl25b Bahcc1 Dido1 Eif3k Cep164 Slc46a3 Dll1 Pcm1 Sntb2 Alad Fto Kdm4a Hif1a Fam167a Xpc Mdm2 Gp2
Neurog1 Avpi1 Chd9 Foxj3 Rad51ap2 Klc4 Smim8 Snx15 Lfng Toe1 Lrrc57 Elk4 Sox5 Stxbp4 Ubald2 Zup1 Psmd5 Tbc1d17 Mei4 Sox11 Prmt2 Myo10 Rad51c Cnot4 Sec61b
Phip Evi5l Reep6 Zfand6 Paf1 Cimip5 Mrps30 Fchsd2 Cblb Eif2b4 Fam227b Adgrl1 Cdhr1 Ift57 Dpm2 Dazap1 Ceacam20 Kdm3a Nucleolin Gck Sf1 Crtc2 Ccdc117 Tigd3 Napepld
Tceal3 Med17 Tpra1 Zfp759 Dnah9 Rpn2 Ddx59 Mmp17 Usp32 Rtn2 Fbxo46 Cadm3 Gm27029 Cnpy1 Sos1 Rpf2 Ptges2 Izumo4 1700056E22Rik Psme3ip1 Kntc1 Sae1 Ccdc71 Scd2 Psma1
Gm14443 Mbd4 Mertk Srcin1 Sema5b Slc35a1 Polq Haus2 Chchd3 Atl2 Creld2 Rpl41 Tmem160 Cdkn3 Alkbh1 Ssr4 Madd Ccdc148 Hnrnpl Oprm1 Rnf121 Zfp706 Sarnp Lrba Akr1c19
Sfswap Qpctl Pdp2 Cog8 Tcp1 Ntmt1 Pex14 Scpep1 Yme1l1 Rpl22l1 Pcif1 Pou3f2 Smpd3 Lsm4 Med4 Zbtb12 Usp35 G6pc2 Lhfpl7 Ubr7 Bet1l Syt1 Cdc25c Asxl1 Fastkd2
Nxt1 Socs5 Rpl5 Emsy Tal1 Gnpat Cdkn1c Ercc2 Zkscan5 Gm10837 Tmem170 Rhpn1 Fhod1 Slc66a3 Cep131 Hps5 Acaa1a Tnfaip1 Tex10 Ppp1r26 Pdk2 Hoxa9 Gart Vps51 Rxrb
Ccdc12 Lnx1 Rxrg Nkx3-2 Renbp Zbtb9 Tmem256 Skp2 Oard1 Vps53 Fhit Per1 Cks2 Ndufb9 Spag7 Slc14a2 Lypla2 Hoxc13 Cdk2ap2 3110001I22Rik Kitl Esyt2 Rpl32 Daxx Atp2b1
Ero1b Stt3a Nf2 Zbed6 Gnb1l Pde6d Agpat4 Twnk Dbp Zfp383 Prom1 Slc30a7 Zfp263 Nkain1 Dnajc14 Nfia Tmem200a Tubb4b Ankrd10 U2af1 Pts Fbxo38 Kmt2a Srrm2 Samtor
Psmb1 Mospd2 Malt1 Pcsk4 Ints14 Zfp143 Bod1l Elapor1 Rbm19 Fahd1 Qtrt1 Cacna2d1 Atp5mc3 Becn1 Sh3bp5l Rasgef1b Dhodh Ppp2r3c Sap30 Dusp6 Dnaaf2 Kptn Oacyl Ccdc38 4930558K02Rik
Thap11 Gdf9 Sorbs2 Fdxr Garem1 Ndrg1 Hoxa5 Moap1 Cant1 Sidt1 Klf3 Mlycd Uros Rtl5 Fam43a Tmem33 Wipf2 Xpnpep1 Pcbp2 Tbcel Mxi1 Rpl35 Prss16 Bud31 Megf8
Septin2 Dhx16 Junb Dph6 Tex26 Plekhg3 Cdca3 Coq9 Gss Eif4g2 Rngtt Pxylp1 Setd5 Rasal2 Siah1b Atpsckmt Chkb Wnt1 Arpc5l P2ry2 Cpa2 Muc1 Anp32a Aldh6a1 Atp5mj
Mroh1 Rab28 Scn2a Faap24 Amigo3 Slc35a4 Wdr95 Tspan3 Flrt3 Tirap Dnal4 Troap Mtf2 Anapc2 Sptan1 Slc37a3 Ipo8 Kdm3b Slpi Flot1 Smoc1 Mkks Dcaf15 Rnf8 Dennd4a
Tmem201 Camk2n1 Wdr73 Tpcn2 Tmem179b Pih1d2 Hmgb1 Hmbox1 Kifbp Mrpl13 Vgll3 Cnpy4 Mff Rabl2 Mob3b Uck1 Nedd8 Dync2li1 Luc7l3 Prkra Zfp629 Wdr45b Iws1 Hibadh Gna12
Tmem192 Klhl18 Mfap1a Gm10778 Dxo Ifi27 Srek1ip1 Pcnt Pacrgl Slc25a40 Ube3d Ift172 Slbp Psma7 Tmx2 Slc25a5 Mtx3 Foxd2 Pank1 Ostc Ppp2r3a Zfp579 Tpr Eef1akmt4 Fgfr1op2
Ctbp1 Psmc3ip Ptrh1 Selenok Wdr62 Qars1 Lias H2ac15 Iba57 Fam219b Dcaf11 Tomm40l Cdkal1 Guf1 Grk2 Hnrnpf Tspan15 Trim2 Mest Ctdsp2 Ruvbl1 Cuedc2 H2az1 Mterf3 Ppid
Aacs Vps29 Slco1a5 Nploc4 Ank3 Med29 Ino80d Dok1 Mtmr6 Gm10720 2410137M14Rik Pdgfra Aars2 Azin1 Mlf2 Tsc22d1 Zfp958 Yae1d1 Commd10 Eif5b Sympk Ammecr1l Gatad2b Rpl18a St13
Nek2 Dcph1 Pard3 Usb1 Rpusd4 Poldip3 Hip1 Gm5444 Maskbp3 Rtn4ip1 Tmem43 Tmem163 Eps15 Nub1 Tcp11 Gas1 Rgs20 Ttbk2 Fam78a AA474408 Frat1 Kirrel2 Csrp2 Supt16 Hsf2
Apobec4 Tet1 Cep104 Pah Nicn1 Atosa Nkd1 Trmt2a Hoxa1 Mast3 Atp6ap1 Ctnna3 Tjp2 Snrpe Luc7l2 Btaf1 Zmynd12 Hif1an Prtg Sp1 Lamtor1 B2m Ap5m1 Vdac2 Wdr75
Sulf1 Mapk6 Hnrnpa0 Kmt5c Rp9 Nubp1 Gon7 Arid3a Ino80c Atxn7l1 Wfikkn1 Glcci1 Nop58 Bhlhe22 Slc36a1 Ddr1 Tsc2 Glod4 Pitpnc1 Calm1 Rhbdd2 Mtmr4 Etv6 Natd1 Snx12
Myl4 Vamp4 Kctd9 Cep97 Sigmar1 Naa38 Upf1 Ankrd9 Ralb Tesk2 Ppp1r13l Tapbp Hes5 Cenps Pigb Rad54l Stk25 Tecrl Zfp24 Erc2 Dyrk1a Adprh Anks1b Coq8b Fbxo34
Abhd17b Zfp94 Acap3 Faap20 Tpd52 Rbpj Misp3 Atp6ap2 Puf60 Ap3s2 Zfp36l1 Vrk3 Zc3h13 Zer1 Det1 Elac2 Serpinb8 Cenpu Asap3 Gtf3c3 Ccdc88c Itpkc Zfp281 Golga7 Papss1
Trp53bp1 Fbxo44 Dmrta2 Ankrd28 Cct5 Cftr Peli2 Clp1 Frmd4a Ccng1 Aph1c Uhrf2 Mtnap1 Nedd4l Mtif2 Zmynd11 Abtb1 Uchl5 Robo1 Ogfod2 Lin52 Nfe2l1 Ccdc126 Idi1 Pofut4
Gm29394 Fbxo16 Hnrnpd Dlg1 Rcc1l St8sia3 Trmt10a Krr1 A830005F24Rik Abcf3 Astn1 Fut10 Cfap221 Atf7 Cep290 Calm3 Mrpl34 Ralgapb Ttc22 Prxl2c Hsbp1 Tfb2m Zfp287 Polr3e Slc25a42
Med19 Sfxn5 Tsku Odr4 Maoa Mpzl3 Zfp41 Mcl1 Ttc9 Wrn Vps26a Pkdcc Wdr44 Ptpn4 Slc16a14 Maea Cbl Ahsa2 Ddx39b Fam174a Dhx38 Ube2d2a Zfp667 Ostm1 Fntb
Spry2 Serbp1 Usp1 Tmem123 Slc25a23 Zyx Vezt Sbds Ubl7 Clcc1 Nudt22 Umad1 Hycc1 Gramd1c Or52ab7 Tpcn1 Mrps22 Iqgap2 Ifrd2 Rpl38 Hmgn2 Plekha1 Map3k12 Cxxc4 Rtca
Lmbr1l Rplp1 Cep112 Tmem218 Ccdc162 Igsf9 Tomm40 Relb Tpd52l1 Sned1 Pitrm1 Phc2 Slc26a8 Mcee Alcam Fbxl6 Gata5 Tex9 Tfap4 Kmt5b Kcnt2 Emc2 Spata24 Ptger2 Nhlrc2
Aip Mrpl18 Tstd3 Carnmt1 Dnajb13 Meis2 Men1 Zfp865 Slx4ip Serhl Hbp1 Snx29 Rcbtb1 Rpap1 Wbp11 Rell2 Mtr Mrpl17 Rab3ip AI987944 Exoc5 Cep152 Skida1 Pef1 Zfp207
Airim Fuz Tatdn2 Gm28047 Morf4l2 Bcar3 Dolpp1 Aimp1 Lpar3 Paxx Zfp27 Kdm5a Adgrl2 Tvp23b Jade1 Ptpn6 Sub1 Large2 Ppil3 Mrpl21 Nek8 Mgat4b Timeless Zfand5 Spef1l
Dlgap3 Grik4 Flywch1 Ubxn7 Akr1a1 Slc68a2 Cox6c Fignl1 Aloxe3 Ccdc127 Gata3un Tcta Pdia3 Isca2 Srebf1 Aldoc Tbc1d31 Cbx8 Hagh Zkscan3 Klhl9 Dennd10 Eda Cirbp En2
Tmem121b Son Tmem41b Dipk1c Trib1 Poglut2 Ddx23 Lancl1 Fam170a Mdm4 Brsk2 Maged1 Fryl Klf9 Ercc6l Pbx1 Ube2q1 Zfp661 Cdkl5 Rpl4 Amz2 Cbfb Mpst Ppp1r12a Myl9
Cfap46 Ttk Ndufa12 Exoc4 Cog7 Trpm8 Cpd Tnip1 Rplp0 Pole4 Ppp1r37 Cul7 Pdcd7 Bsx Map6 Filip1l Mkln1 Lrmda Osbp Cenpx Maf1 Asic5 Arhgef40 Apela Ttc14
Imp4 Capza2 Stk40 Gga1 Rpl7 Cog2 Zbtb20 Polr1has Gdf1 Ipo11 Ptch1 Cwf19l2 Mynn Fdft1 Prkcd Hax1 Mapk7 Siva1 Usp30 Ip6k2 Atf6 Taok1 Knl1 Ssrp1 Nt5c1a
Zc3h6 Smim11 Ubap2l Cryz Unc79 Rsrc2 Mob2 Zfp937 Carf Cdc42bpa Pex6 Apoo Dock5 Taok3 Polr1g Ndufs4 Dnai3 Ndufaf6 Mrpl44 Kcnh2 Dek Cul4a Supv3l1 Maml3 Clxn
Mfsd11 Rpl34 Xpot Zwilch Srf Abi1 Slc5a10 Gdpgp1 Bfar Gm44503 Odad3 Lin54 Pjvk Ctso Scap Zgpat Mtfp1 Faf1 Asf1a Nabp2 Ptges3l Zscan25 Anp32e Rffl Tmem170b
Erc1 Plek Dock11 Neil1 Plcb4 Atp4a Gpn1 Ccdc40 Fuca1 Lsm10 Gmppa Ptpdc1 Ate1 Clcn2 Slc25a17 Necap1 Wdr25 Gcc2 Abcf1 Cmtr2 Nipbl Dnmt3a Mtf1 Fgf10 Cfap91
Hoxa3 Psmf1 Sdha Grm1 Fam114a2 Smpd2 Taf6l Ppp2r5a Rcc1 Xndc1 Bcor Rasa1 Traj31 Fbxo27 Ctdspl Camk2d Irf2bpl Odad4 Iscu 9530068E07Rik P4ha1 Qrich1 Abce1 Ffar1 Tle3
Timm44 Wrap53 Hnrnpul1 Mysm1 Arid1a Rps9 Jmjd1c Calca Mad2l2 Ascl1 Acly Hyou1 Cnot1 Acsbg1 Ctsd Nup155 Krt8 Tut1 Dynll2 Mnat1 Zfp60 Adamts6 Pcca Slu7 Ins1
Gm28043 Pyroxd1 Foxo6 Tprkb Angel1 Cep350 Mcat Snapc2 Drc7 Vps28 Mphosph10 Elp6 Gm19426 Banp Phb2 Mapkapk2 Ticam1 Dusp8 Stard13 Srsf1 Rnf19b Ddah2 Fbp1 Tmem106b Isg20
Alpk1 Hs3st1 Zfp58 Timp3 Ntrk2 Pspc1 Actg1 Fgd3 Map2 Birc2 Zbtb43 Mccc1 Sec11c Vmn1r4 Mutyh Bend3 Rps25 Ranbp1 Phf5a Usp5 Smc1a Cdc25a Cdk5rap1 Ccm2 Necap2
Gpank1 Rufy1 Gm10644 Mtor Ints10 Rad54l2 Adh7 Ralgapa1 Xab2 Zcchc17 Zbtb17 Armh1 Gm20390 Tecr Cyb561d1 Clasp1 Mtmr10 Pdap1 Acsf3 Mars2 Zfp729a Atp11c Ccdc177 Slc35e2 Arvcf
Gatd3a Hvcn1 Naa35 Ift46 Uqcrq Asxl2 Tm6sf1 Ubb Dhx34 Oxr1 Diras2 Ehd1 Dcst1 Pcdh8 Mob4 Mal Rgl2 Armc9 Cs Wdr5 Slf1 Ect2 Hars1 Snip1 Tab1
Rmp64 Nat10 Dhx29 Tnrc18 Prrc2a Gtpbp3 Idh1 Tmem184c Ggnbp2 Ldlrad3 Arl6ip1 Gmnn Bud13 5730596B20Rik Pomgnt1 Prpf4b Sack1d Ggcx Fgd2 Zfp672 Adra1d Paip2 Srpra Irx2 Zbtb35
Shisa9 Mtcl1 Snd1 Casp3 Rpl7l1 Lrsam1 Lman1 Dnajc24 Usp21 Brpf3 Taf5 Podxl Dnajb12 Tomm22 Homer3 Rae1 Shank3 Abcb7 Rimklb Aup1 Ubxn1 Rpp14 Rlf Camk4 Ist1
Pdcd6 Polm Ccnd2 Wdr89 Spp2 Shc1 Rala Rangap1 C2cd2l Qtrt2 Kiaa0100 Tdrp Mtdh Scg2 Lyrm7 Ccz1 Ift20 Scaf1 Rsf1 Bloc1s6 Ube2c Tcea1 Josd2 Uba3 Dnajb4
Hpf1 Timm10 Wdr1 Paqr4 Cyp1b1 Ctnnb1 Atp5pd Setdb2 Smad4 Aplp2 Wasf2 Scn3b Hbegf Eapp Map2k7 Pag1 Nrde2 Prkab2 Zfp1 Kctd2 Kctd15 Med31 Ttc9c Pdgfc Phf20l1
Cdv3 Bri3bp Fbxo36 Arl5b Mon1b Mettl13 Cdipt Hes3 Lsm3 Anks4b Zfp46 Spsb3 Pdp1 Nop14 Stau1 Cdc42se2 Btbd8 Git2 Fxr1 Adh5 Atxn7l2 Ngdn Slc25a10 Map9 Hint1
Kif23 Tuba1a Pidd1 Gm10717 Hes1 Tbx18 Zfp426 Lmbrd2 Frs3 Zfp51 Dock7 Arhgap11a Kcnj4 Net1 Hus1 Clspn Stmn1 Tma7 Prdm10 Dynlt1 Col1a1 Vps11 Cox7c Tnfrsf21 Fgf20
Uchl1 Srfbp1 Aamp Bccip Lrrc47 Set Irs2 4930524J08Rik Ston1 Gins3 Cdk8 Atp6v1f Zmiz1 Smu1 Tfap2c Thg1l Upk3a Glrx5 Apbb2 Ccp110 Ten1 Prodh Rexo1 Gipc1 Dnai7
Mrpl28 Rpl18 Atp6v0d1 Catsper2 Rps6 Rnf13 Id3 Pcna Pepd Tchp Ccdc97 Ccni Adprs Palb2 Sp2 Xpr1 Mrgbp Slc20a1 Bcs1l Nudt16 Lonp2 Csnk2b Wdr36 Top1mt Tspan18
Marchf5 Nuak2 Aamdc Pde6c Ptpn13 Nudt21 Ankrd6 Mycn Gtf2b Kdsr Irf2bp2 Il1rn Plcxd2 Tubgcp4 Elavl2 Arhgap27 Scfd2 Cops2 Crebrf H2-M3 Gpbp1 Zfp462 Rbm25 Fam222b Fstl5
Dph1 Fev Yipf1 Uggt2 Ube3c Zkscan17 Pfn2 Polr1f Thyn1 Cfap36 Pms2 Zfp622 Rps24 Abhd18 Myef2 Tmtc2 Usp20 H4c1 Plekhg2 Mboat2 Wwox Nectin3 Erp44 Jakmip2 Fnip1
Dthd1 Lclat1 Jak1 Gpc6 Sgms2 Slc35b1 Herpud1 Snrpd2 Spns1 Stag2 Dusp18 Ears2 Il11ra1 Incenp Ubxn4 Arid3b Cfap73 Ints5 Fdx2 Taok2 Ap3s1 Klhdc4 Mex3c Abcf2 Lcorl
Cox11 Zfp219 Cgrrf1 Pick1 Cep120 Galnt3 Ehd3 Nubp2 Mnt Fbxo48 Scai Hnrnpk Actr10 Osbpl5 Polr2h Arl3 Ciapin1 Hmox1 Yif1b Ednrb Eml2 Sanbr Hjurp Fam110d Cab39l
Gpr179 Ajap1 Myt1l Rbm38 Nme1 Prss8 Cdk2 Sec22b Atxn2l Otub1 Dph3 Cltc Dtx2 Cmpk2 Dlx3 Tdrd7 Gstp1 Socs6 Pex7 Ncald Cenpk Pcyt1b Stoml2 Derl2 Gnb2
Klhl20 Wdr54 Npc1 Cpsf1 Gprc5c Pkd2 Rps5 Sf3b2 Dhx35 Zkscan8 Slc52a2 H2bc3 Aplf Rap1gap2 Hipk2 Polr3c Wwc1 Rps16 Tyw1 Zfp541 Cdc7 Csrnp3 Ess2 Ube4b Zfp787
Cct4 Anxa5 Agbl5 Pdss2 Cip2a Mzf1 Acaa2 Shc4 Mrrf Cdh2 Zfp809 Prorp Zfp707 Smim33 Marchf7 Afap1 Ptpro Riok3 Spsb1 Nagpa Rundc1 Pars2 Dym S100pbp Smad6
Epb41l4b Sdc2 Mlec Ppp3cb Rasa4 Mastl Dchs2 Timm10b Hspd1 Kpnb1 Pet100 Nudt5 Eva1b Zfp521 Peak1 Gpt2 Arfip1 Slit3 Tmem40 Rad51 Cbx1 Pign Tmem164 Ebna1bp2 Mrm3
Adsl Zfp473 Adgrg1 Dpysl3 Prmt9 C1rl Camk1d Rab40b Bbs7 Rnf114 Ca11 Czib Cdca2 Zfp608 Vangl2 Arid5b Tnrc6b Cat Mrpl22 Midn Thap1 Tasp1 Gatd1 Sh3gl1 Jakmip1
Pnkd Srsf2 Rassf7 Phox2b Nol4l Chd4 Ubr3 Gapdh Vma22 Park7 Chordc1 Syt3 Tomm70a Serpine2 Katnbl1 Ttc13 Pcsk5 Zmat5 Gk Hdlbp Atg5 Thbs2 Dusp10 Purg Adora3
Nsmce1 Por Fxr2 Srpk1 Suz12 Tent5d Amfr Vapa Pnma8a Nr2c2 Ncstn Ift80 2310057M21Rik Cdk5rap3 Nmral1 Ptov1 Abcg2 Ndufa10 Crabp2 Plod3 Ppox Gm10719 Sycp2 Cdip1 4933430I17Rik
Kmt2d Aarsd1 Use1 Creb3l2 Zwint Ankhd1 Spry1 Thrap3 Srgap2 Arhgef12 Mtg2 Cpsf2 Shcbp1 Brip1 Sertad1 Cadm2 Nol8 Tubb2b Arv1 Msl1 Ice1 Ggps1 Fads1 Trpt1 Lratd1
Ints13 Ints1 Traf7 Aldh18a1 Hlf Grb10 Exo5 Trpv2 Zfp566 Colgalt1 Nelfa Bambi Idh3g Ppm1a Rhog Zfp623 Pax6 Pex3 Pgam1 Tmigd3 Nt5dc1 Josd1 Bag2 Smarcd3 Myo1b
Zfp747 Nup188 H2bc18 Vma21 Skic8 Cyb5d1 Cul4b Kank3 Hoxb5 Chmp7 Plcg1 Septin9 Kansl2 Senp2 Ccdc124 Psmd11 Nif3l1 Eprs1 Scyl1 Polg Tnfaip8l3 Tmprss4 Usp9x Ski Ccdc85a
Tor1aip1 Sytl3 Limk1 Zmat2 Hdac1 Iars1 Cnnm3 Sesn3 Dhx33 Ccnl1 Vpreb1a Zfyve26 Gpatch1 Alg9 Lars1 Cdca8 Fam120b Cops7a Rps3a1 Samm50 Gdi2 Gatb Poc1a Dcun1d4 Ogfod1
Fam20b Pemt Zfp37 Pabpc1 Phf23 Fmn2 Bloc1s4 Irgq Med25 Grk4 Rfx4 Znhit3 Cnot12 Ubox5 Rad51ap1 Mapre3 Ccdc82 Sgcz Grid1 Zfp92 Abcd2 Fos Pdpk1 Dlst Ric8a
Schip1 Zscan29 Ppm1l Trappc12 Rhoa B230307C23Rik Ppp4r3b Dzip3 Memo1 Mrpl24 Pigc Lamc1 Znhit2 Camsap1 Cacna1a Podn Rps6ka5 Alg12 Nae1 Arhgef17 Pak6 Ttc8 Rps7 Enkd1 Ylpm1
Dab2ip Pnrc1 Pisd Bop1 Eri3 Cep44 Fras1 Snx5 Knop1 Atp10d Ldb1 Hsph1 Hydin Wars1 Stip1 Acp6 Mrps2 Suco Adgb Wdr77 Magi2 Psmg4 Tspan1 Map1a Gpatch8
Tars3 Trpc1 Hdac10 Fchsd1 Dgcr8 Rph3al Hspa8 Ccdc77 Prr14 Srd5a3 Ebag9 Arhgef7 Srrm3 Magoh Polr3a Cfap144 Tnpo1 Ncapg Zfp846 Haspin Kctd5 Poli Rnf5 Gm7008 Hhip
Hacl2 Polr3h Tmbim4 Slc25a36 Nkx2-2 Arx Cenpe Prkag1 Cpap Xrcc1 Rex1bd Usp29 Crtc1 Pinlyp Vwa5b2 Creld1 Eif2b1 Nudt6 Thumpd2 Ppwd1 Mrpl54 Zfp449 Polr1b Gid8 Zhx1
Tafa2 Gab1 Nr1d2 Tcf4 Ubxn11 Jup Hsd17b7 Banf1 Zfp764l1 Clcn6 Mocs2 Bcap31 Zfyve1 Lrrc45 Lrrc14 Nr1h3 Actr3 Ramacl C2cd5 Zdhhc5 Lpcat3 Tulp4 Cops4 Mfap3l Atf7ip
Tlcd1 Fam117b Emg1 Kyat3 Rnf123 Pelp1 Vps52 9430015G10Rik Zfp768 Ssna1 Tmem219 Bbs9 Khdrbs1 Lrrc8a Ptpra Cd99l2 Errfi1 Wdr5b Gpat4 Rad51b Dnajc18 Rbak Ankrd7 Ttc41 Ackr3
Lyrm1 Kat14 Shroom2 Dtx4 Atg12 Snrpf Zfp423 Peg3 Rab1b Pappa2 Rab30 Copa Supt7l Ccdc59 Emb Prrg2 Ndufa5 Gm5475 Pacc1 Fam110a Dvl2 Slx4 Tent4b Clasrp Hook2
Sart3 Mrtfa Dnai4 Slc4a1ap Dusp13 Gsk3a Mitf Sncaip Atg2b Bltp3a Kif24 Ins2 Cry2 Lsm11 Ro60 Rtn4 Rcor1 Onecut2 Uqcc1 Slc25a4 Hoxa2 Usp45 Kat6a Kdg4 Nphp3
Slco4a1 Dleu7 Dctpp1 Nkapd1 Rbm34 Togaram2 Nbea Cdan1 Tox4 Sema4f Dstn Ncln Elavl4 Prdm9 Chd6 Cblc Brix1 Unk Rad21 Rtraf Sgo1 Hk2 Rps20 Parg Gpatch4
Zfp367 Mtbp Rrp8 Hnrnph3 Igf2bp3 Acox1 Nono Fbxo8 Enox1 Nfyb Sphk2 Rnase4 Ppard Mkrn3 Tmem220 Sema4c Kctd1 Phtf2 Armcx2 Nfya Poc5 Mttp Zfp212 Ass1 Tph2
Atad3a Tst Celsr3 Mtrex Pkia Sh3glb1 Raf1 Sugct Ssbp3 Prdx3 Apbb3 St18 Nudt3 Trip12 Mettl9 Ube2f Ccnb1 Ndc80 Sptlc2 Psmd1 Srcap Spty2d1 Foxk1 Esrra Cnot2
Atp5mf Atp5mc2 Wdr17 Nfkbil1 P2ry1 Sf3b1 Wasf1 Rbm39 Umps Ccn2 Ppp4c Lsr Nuf2 Pomp Ogg1 Pate2 Asah1 Pum3 Cfdp1 Rps28 Nudt13 Prkaca Atp5po Pi4kb Thbs3
Mtss1 Rpl10a Nmbr Maf Tma16 Prkar1b Hipk1 H2bc7 Tfdp2 Tmem242 Frmd6 Pknox1 Ppp3ca Copg1 Crkl Ube2d3 Pbx3 Wdr37 Hexim2 Mat2a Pip5k1b Ints6l Ubl3 Rhbdd1 Fbxl20
Gpr108 Cdk2ap1 Rtel1 Ubald1 Mettl6 Brd10 Gzmk Sgms1 Fgd4 Atf2 Rttn Cdiptos Sipa1l1 Ppp2cb Six2 Ajuba Casz1 Fis1 Ndufv1 Slc29a1 Ampd2 Mga Pgd Cabyr Atp5f1b
2010315B03Rik Cnih4 Farsb Bag6 Fam32a Ndufaf5 Tepsin Mettl21a Nop10 Enpp5 Rps3 Atosb Slc39a7 Unc45a Ewsr1 Lrpprc Celf3 Nup93 Rab5a Lmbrd1 Hcfc1r1 Mgll Acsl4 Fzr1 Cct3
Tmem67 Pygo2 Camta1 Kif1b Ube2g2 Ephb3 Mmachc Terf2 Poc1b Iqsec1 Trak2 Galt Map3k3 Kif26a Pex13 Ccdc136 Gadd45b Mobp Cmtm8 Zfp871 Yy1 Anapc10 Rps15a Zfp169 Mcu
Cops8 Radil Rab36 Slc18a1 Tfcp2l1 Tmem53 Snx18 Ankra2 Slc39a13 Tmem64 Trmt1l Tcte2 Rnf14 Trim27 Mgat4c Dynlt3 Slc25a28 Mob3a D3Ertd751e Socs2 Castor2 Cyp2c68 Tmtc3 Eif2s1 Tpm3
Tcaf1 Abraxas2 Abhd16a Chchd6 Trim34a Rab11fip2 Tbl2 Mcm4 Mycl 2610028H24Rik Rbm17 Tspyl1 Ogt Anapc13 Prpf18 Alg3 Polr2b Rhbdd3 Mier1 Scml4 Arb2a Fer1l6 Mtmr14 Bcl2l11 Pnrc2
Gbf1 Abcd1 Orai3 Tmem135 Tor3a Kcnk12 Kazald1 Rbm12b2 Eloc Aimp2 Dgkz Cfap52 Nol7 Naa16 Mis12 Mrpl4 Gtpbp1 Syf2 Aar2 Cerkl Fbh1 Trappc2b Fam187b Akip1 Nfyc
Ost4 Lmo4 Rnf7 Mast4 Sox21 Sox6 Cstf3 Mfsd2a Tob1 Tpst2 Erh Rbbp5 Mtx1 Plrg1 Rgs8 Mtpn Nr2f1 Timm8b Brwd1 Yars2 Fcor Mfn1 Exph5 Rab5b Epb41l3
Nhp2 Thsd7a Mecr Babam1 Ubfd1 Rnpc3 Eif3b Timmdc1 Ephb2 Mpp2 Nek4 Fam111a Ubxn2b Trir Atg101 Cdc123 Mdh1b Rcan1 Pkm Tspan12 Pkp4 Tmem79
